Organism: Xenopus tropicalis
Source: Gene Ontology annotations
Aspect: biological process
Further genes annotated only to more specific terms: 371
Evidence codes: IEA electronic annotation

Genes annotated directly: acts upstream of or within, IEA (6):
cartpt egfr erbb2 erbb4 htr6 LOC100492550

GO term: positive regulation of cell communication
Any process that increases the frequency, rate or extent of cell communication. Cell communication is the process that mediates interactions between a cell and its surroundings. Encompasses interactions such as signaling or attachment between one cell and another cell, between a cell and an extracellular matrix, or between a cell and any other aspect of its environment.
Identifier: GO:0010647
Parent terms: is a regulation of cell communication; is a positive regulation of cellular process
Regulates: positively regulates cell communication
Child terms with annotated genes: positive regulation of signal transduction (344); positive regulation of hormone secretion (10); positive regulation of synaptic transmission (21); positive regulation of transmission of nerve impulse (1)
